Organism: Homo sapiens
Source: KEA3, PIPs library
Content: binding partners predicted by PIPs

Interacting proteins (5):
- EZR (ezrin)
- OXSR1 (oxidative stress responsive kinase 1)
- PCBP1 (poly(rC) binding protein 1)
- RPS6KA5 (ribosomal protein S6 kinase A5)
- SERBP1 (SERPINE1 mRNA binding protein 1)

Kinase: PRKCD (protein kinase C delta)
